Organism: Homo sapiens
Source: Harmonizome dataset DGIdb Drug Targets 2026
Set type: drug
Association: protein-drug associations by data aggregation and curation
Measurement: association by data aggregation

Genes (29):
ERG NSD2 CBFB RUNX1 MITF NR1H4 WRN RXRA TNF THRB PPARD HTT ALOX15 POLH RECQL APEX1 GLP1R FEN1 USP1 POLI HPGD POLK HSD17B10 MAPT TP53
VDR NFE2L2 CYP3A4 AR

Gene list: HOMIDIUM BROMIDE
Link: https://dgidb.org/results?searchType=drug&searchTerms=HOMIDIUM BROMIDE
